# PMC8141066-41380 2020 940 MOESM2 ESM.docx-2-Supplementary Table S3 Mass Spectrometry Identified Protein Candidates That Were Pulled-Down By ERICH3 Antibody Ab-Ex14

Organism: Homo sapiens
Source: Enrichr library Rummagene signatures
Set type: gene sets mined from supplementary tables of open-access papers
Resource: https://rummagene.com/

Labelled down (49):
AAK1 ALK AP2A2 BPIFB1 CHD4 CLTC CUX1 DDX17 ECM1 EEF1A1 EEF1A1P5 EMD ERICH3 H2AC12 HNRNPM IMMT INA JAKMIP2 JCHAIN KPNB1 LIMCH1 LMNA LMO7 LTF MCC
MYH10 MYL6 PARP1 PIK3C2A POF1B RANGAP1 RPA1 RPL29 RPL4 RPS18 SEC16A SREBF2 SSBP1 TCF4 TMOD1 TMPO TUBA1C TUBB TUBB2B TUBB4B UBA52 VIM XRCC1 XRCC5

Study: PMC8141066
